microRNA set: NONHSAG053535
Species: Homo sapiens
Database: miEAA, NPInter precursor

microRNAs (1):
- hsa-mir-6766
